microRNA set: hypoxanthine dehydrogenase activity (GO:0070674)
Species: Homo sapiens
Database: miEAA, GO Annotations indirect mature

microRNAs (1):
- hsa-miR-26b-5p
